Potassium Aggravated Myotonia
Rattus norvegicus, Rat Genome Database disease ontology annotations

Identifier: DOID:9005884
Synonyms: myotonia congenita, acetazolamide-responsive; Myotonia congenita, atypical; MYOTONIA CONGENITA, ATYPICAL, ACETAZOLAMIDE-RESPONSIVE; myotonia fluctuans; myotonia permanens; SODIUM CHANNEL MUSCLE DISEASE
Parent terms: is a myotonia congenita
Evidence codes: ISO sequence orthology

Genes annotated directly (1):
- Scn4a (sodium voltage-gated channel alpha subunit 4): ISO from OMIM; ISO from ClinVar PMID:10534266; ISO from CTD PMID:16832098; 1 more
